Organism: Homo sapiens
Source: Probes & Drugs

Targets (5):
- PTGER4 (prostaglandin E receptor 4): agonist; biochemical pActivity 5.1
- PTGIS (prostaglandin I2 synthase): inducer
- PTGER1 (prostaglandin E receptor 1): agonist; biochemical pActivity 4.8
- P2RY12 (purinergic receptor P2Y12): agonist
- PTGIR (prostaglandin I2 receptor): agonist; biochemical pActivity 7.8; drug target

Compound: EPOPROSTENOL
